Disease: Schimke immuno-osseous dysplasia
Species: Homo sapiens
Database: Rat Genome Database disease ontology annotations
Description: A spondyloepiphyseal dysplasia characterized by short stature with hyperpigmented macules, unusual facies, proteinuria with progressive renal failure, lymphopenia with recurrent infections, and cerebral ischaemia. It has material basis in mutations in the SMARCAL1 gene.
Identifier: DOID:0060490
Synonyms: immunoosseous dysplasia Schimke type; Schimke immunoosseous dysplasia; Schimke syndrome; SIOD; SMARCAL1-RELATED DISORDER; spondyloepiphyseal dysplasia - nephrotic syndrome
Parent terms: is a autosomal recessive disease; is a spondyloepimetaphyseal dysplasia; is a nephrotic syndrome; is a arteriosclerosis; is a primary immunodeficiency disease; is a pulmonary embolism
Evidence codes: EXP inferred from experiment; IAGP association of genotype and phenotype; ISS sequence or structural similarity

Genes annotated directly (1):
- SMARCAL1 (SNF2 related chromatin remodeling annealing helicase 1): EXP from CTD PMID:16237566; IAGP from ClinVar; IAGP from OMIM; 17 more
